Organism: Mus musculus
Source: Enrichr library MGI Mammalian Phenotype Level 4 2024
Set type: genes associated with a phenotype
Resource: http://www.informatics.jax.org/

Genes (48):
- Lif (leukemia inhibitory factor)
- Lifr (LIF receptor alpha)
- Sumf1 (sulfatase modifying factor 1)
- Mt3 (metallothionein 3)
- Gfap (glial fibrillary acidic protein)
- Abcd1 (ATP-binding cassette, sub-family D member 1)
- Pdgfb (platelet derived growth factor subunit B)
- Htra2 (HtrA serine peptidase 2)
- Aspm (abnormal spindle microtubule assembly)
- Kcna1 (potassium voltage-gated channel, shaker-related subfamily, member 1)
- Plp1 (proteolipid protein (myelin) 1)
- Cav1 (caveolin 1, caveolae protein)
- Eif2b4 (eukaryotic translation initiation factor 2B, subunit 4 delta)
- Hepacam (hepatocyte cell adhesion molecule)
- Eif2b5 (eukaryotic translation initiation factor 2B, subunit 5 epsilon)
- Il6 (interleukin 6)
- Snta1 (syntrophin, acidic 1)
- Atr (ataxia telangiectasia and Rad3 related)
- Prkab1 (protein kinase, AMP-activated, beta 1 non-catalytic subunit)
- Ptpn6 (protein tyrosine phosphatase, non-receptor type 6)
- Clcn3 (chloride channel, voltage-sensitive 3)
- Id4 (inhibitor of DNA binding 4)
- Gls (glutaminase)
- Braf (B-Raf proto-oncogene, serine/threonine kinase)
- Rs1 (retinoschisis (X-linked, juvenile) 1 (human))
- Psap (prosaposin)
- Ldlr (low density lipoprotein receptor)
- Abcd2 (ATP-binding cassette, sub-family D member 2)
- Vim (vimentin)
- Galc (galactosylceramidase)
- Esr2 (estrogen receptor 2 (beta))
- Fa2h (fatty acid 2-hydroxylase)
- Spi1 (Spi-1 proto-oncogene)
- Tlr2 (toll-like receptor 2)
- Mlc1 (megalencephalic leukoencephalopathy with subcortical cysts 1 homolog (human))
- Adgrg1 (adhesion G protein-coupled receptor G1)
- Pea15a (proliferation and apoptosis adaptor protein 15A)
- Serpine2 (serine (or cysteine) peptidase inhibitor, clade E, member 2)
- Hsf1 (heat shock factor 1)
- Cbs (cystathionine beta-synthase)
- Thap11 (THAP domain containing 11)
- Cadm1 (cell adhesion molecule 1)
- INS
- Tk2 (thymidine kinase 2, mitochondrial)
- Slc4a3 (solute carrier family 4 (anion exchanger), member 3)
- Cp (ceruloplasmin)
- Cln3 (CLN3 lysosomal/endosomal transmembrane protein, battenin)
- Il6st (interleukin 6 signal transducer)

Set: Abnormal Astrocyte Morphology MP:0002182
